# carpal tunnel syndrome

Organism: Homo sapiens
Source: Rat Genome Database disease ontology annotations
Evidence codes: EXP inferred from experiment; IAGP association of genotype and phenotype

A nerve compression syndrome characterized by pressure on the median nerve at the wrist resulting in numbness, tingling, pain, and muscle weakness in the hand and forearm.

Genes annotated directly (1):
- TTR (transthyretin): EXP from CTD; IAGP from ClinVar; IAGP from ClinVar PMID:10211412; 4 more

Further genes annotated to more specific terms (1):
- COMP (cartilage oligomeric matrix protein)

Identifier: DOID:12169
Synonyms: carpal tunnel entrapment neuropathy; carpal tunnel median neuropathy; CARPAL TUNNEL SYNDROME, FAMILIAL; Carpal Tunnel Syndromes; Compression Neuropathy, Carpal Tunnel; CTS
Parent terms: is a median neuropathy; is a nerve compression syndrome; is a Cumulative Trauma Disorders
Child terms with annotated genes: carpal tunnel syndrome 1 (1); carpal tunnel syndrome 2 (1)
